# regulation of protein metabolic process

Organism: Homo sapiens
Source: Harmonizome dataset GO Biological Process Annotations 2023
Set type: biological process
Association: gene-biological process associations from curated gene annotations
Measurement: association by literature curation

Any process that modulates the frequency, rate or extent of the chemical reactions and pathways involving a protein. (Gene Ontology, GO_0051246)

Genes (97):
- ABCA7 (ATP binding cassette subfamily A member 7)
- ACE (angiotensin I converting enzyme)
- AGT (angiotensinogen)
- AGTR1 (angiotensin II receptor type 1)
- AKT1 (AKT serine/threonine kinase 1)
- ANGPTL8 (angiopoietin like 8)
- APOE (apolipoprotein E)
- APP (amyloid beta precursor protein)
- ATXN2 (ataxin 2)
- CENATAC (centrosomal AT-AC splicing factor)
- CHEK2 (checkpoint kinase 2)
- CHMP6 (charged multivesicular body protein 6)
- CHRNA7 (cholinergic receptor nicotinic alpha 7 subunit)
- CNDP1 (carnosine dipeptidase 1)
- CSF1 (colony stimulating factor 1)
- CYFIP1 (cytoplasmic FMR1 interacting protein 1)
- DDX25 (DEAD-box helicase 25)
- DUS3L (dihydrouridine synthase 3 like)
- EDN1 (endothelin 1)
- EDNRB (endothelin receptor type B)
- EIF2B4 (eukaryotic translation initiation factor 2B subunit delta)
- EIF2S1 (eukaryotic translation initiation factor 2 subunit alpha)
- EIF4E (eukaryotic translation initiation factor 4E)
- EIF4G1 (eukaryotic translation initiation factor 4 gamma 1)
- ELP1 (elongator acetyltransferase complex subunit 1)
- ELP2 (elongator acetyltransferase complex subunit 2)
- ELP3 (elongator acetyltransferase complex subunit 3)
- ELP4 (elongator acetyltransferase complex subunit 4)
- ELP5 (elongator acetyltransferase complex subunit 5)
- ELP6 (elongator acetyltransferase complex subunit 6)
- FAF1 (Fas associated factor 1)
- FKBP1A (FKBP prolyl isomerase 1A)
- FOXO3 (forkhead box O3)
- FURIN (furin, paired basic amino acid cleaving enzyme)
- GBA1 (glucosylceramidase beta 1)
- GCN1 (GCN1 activator of EIF2AK4)
- GEMIN5 (gem nuclear organelle associated protein 5)
- GRM5 (glutamate metabotropic receptor 5)
- GSAP (gamma-secretase activating protein)
- HGS (hepatocyte growth factor-regulated tyrosine kinase substrate)
- HSP90AB1 (heat shock protein 90 alpha family class B member 1)
- IL17F (interleukin 17F)
- INHBA (inhibin subunit beta A)
- INS (insulin)
- KLF2 (KLF transcription factor 2)
- KLF4 (KLF transcription factor 4)
- LDLR (low density lipoprotein receptor)
- LILRB2 (leukocyte immunoglobulin like receptor B2)
- MAP2K5 (mitogen-activated protein kinase kinase 5)
- MAPK7 (mitogen-activated protein kinase 7)
- MAPK8 (mitogen-activated protein kinase 8)
- MAPKAPK5 (MAPK activated protein kinase 5)
- MDM2 (MDM2 proto-oncogene)
- METAP1 (methionyl aminopeptidase 1)
- METTL18 (methyltransferase 18, RPL3 N3(tau)-histidine)
- MSI1 (musashi RNA binding protein 1)
- MSI2 (musashi RNA binding protein 2)
- MTPN (myotrophin)
- NANOS3 (nanos C2HC-type zinc finger 3)
- NEDD8 (NEDD8 ubiquitin like modifier)
- NFKB1 (nuclear factor kappa B subunit 1)
- NFKBIA (NFKB inhibitor alpha)
- NOLC1 (nucleolar and coiled-body phosphoprotein 1)
- NR1H2 (nuclear receptor subfamily 1 group H member 2)
- NR1H3 (nuclear receptor subfamily 1 group H member 3)
- ODC1 (ornithine decarboxylase 1)
- PARL (presenilin associated rhomboid like)
- PCIF1 (phosphorylated CTD interacting factor 1)
- PKP3 (plakophilin 3)
- PLA2G10 (phospholipase A2 group X)
- PLAUR (plasminogen activator, urokinase receptor)
- PM20D2 (peptidase M20 domain containing 2)
- PUM3 (pumilio RNA binding family member 3)
- RBM3 (RNA binding motif protein 3)
- RBM4B (RNA binding motif protein 4B)
- RHOBTB3 (Rho related BTB domain containing 3)
- ROCK2 (Rho associated coiled-coil containing protein kinase 2)
- RPL10 (ribosomal protein L10)
- SACK1D (scaffolding CK1 anchoring protein D)
- SERPINB13 (serpin family B member 13)
- SERPINB4 (serpin family B member 4)
- SHH (sonic hedgehog signaling molecule)
- SNF8 (SNF8 subunit of ESCRT-II)
- SPOP (speckle type BTB/POZ protein)
- SPOPL (speckle type BTB/POZ protein like)
- SSH1 (slingshot protein phosphatase 1)
- TCOF1 (treacle ribosome biogenesis factor 1)
- TGFB1 (transforming growth factor beta 1)
- TMEM9 (transmembrane protein 9)
- TRAF3 (TNF receptor associated factor 3)
- TSC1 (TSC complex subunit 1)
- UHRF1 (ubiquitin like with PHD and ring finger domains 1)
- VPS35 (VPS35 retromer complex component)
- WDR91 (WD repeat domain 91)
- WFS1 (wolframin ER transmembrane glycoprotein)
- WNT7A (Wnt family member 7A)
- ZDHHC2 (zDHHC palmitoyltransferase 2)

Link: http://amigo.geneontology.org/amigo/term/GO_0051246
